Organism: Homo sapiens
Source: Enrichr library DepMap WG CRISPR Screens Broad CellLines 2019
Set type: genes whose CRISPR knockout reduces the fitness of a cancer cell line
Resource: https://depmap.org/

Genes (400):
TMEM167A, PPCDC, GTF2F1, FAAP24, SLC38A2, KIAA1143, FBXW12, INO80B, MEMO1, TIMMDC1, DPPA2, ATXN7L3, TTC14, SAP130, COIL, DPPA5, MAP3K7, TRAF2, COX10, HCRTR1, STK11, FABP5, B3GNT3, USE1, TIAL1,
ZAP70, MPHOSPH6, DHX38, PAICS, GNAQ, NDUFAF7, TBC1D20, WDR83OS, IWS1, HSPA13, SLC39A10, TUSC2, KIF20A, TUBB4A, MRPL46, ATIC, DERL2, TP53BP1, GOT2, TRMT10C, SMARCC1, ZFP36L1, CCP110, CCDC137, PTAR1,
ACTR5, CSNK2A1, DOLPP1, EAF1, YWHAE, PSMD9, RHOA, COQ5, ELOF1, ANKS6, VAPA, LCMT1, ELMO2, DPY30, TBC1D28, SSB, DNAJB1, DOCK6, OR7G3, PRKACG, FOXA2, POTEI, BTAF1, LIAS, WASHC5,
RBM12, FANCC, PIGH, GPR137C, EIPR1, PDE12, SNRPA, AP3B1, RB1CC1, ATP6V0D1, DET1, PDCD6IP, RBM5, MCRS1, ELAVL1, GLRX3, TAF3, CAD, KLHDC8A, PPP2R2A, COQ7, CAPRIN1, MGAT1, INTS12, EGLN1,
TWF1, TMEM38A, TSC1, IDH3A, UGP2, RFK, PXN, ARMC5, WDR83, FBN3, YJEFN3, TRIM9, PRKAR1A, PEX26, MRPL22, CD2BP2, PEA15, CEP97, RPL35A, DLST, SIAH1, PI4KB, PYURF, CCDC12, FSAF1,
COA5, VPS52, DROSHA, H2BC18, LCE1E, RSU1, DDA1, SEPHS1, TAF12, PA2G4, ABCB10, WHAMM, PPCS, COG6, NDUFS3, ACTR3, ADAT3, CHLSN, DCPS, MARK2, NUP50, ZBTB7A, FPGS, SUDS3, PAK2,
RANBP9, BRD8, RAB3GAP2, TIPARP, UBIAD1, CHD1, CYB5B, CYP4F2, TSC2, CHTF18, SNRPB2, PFAS, ASPM, ASF1B, C3orf38, GATC, MRPS30, YPEL1, NDUFB7, TEAD3, DHFR2, BRAT1, SPTSSA, EIF3J, PAXIP1,
ZC3H13, RBM18, SAFB, HNRNPA2B1, USP1, SLC16A3, TRMT6, POLE3, NDUFB3, WASHC3, SLC4A7, DLD, DPH5, TAF1A, OR7G2, MRPL44, PTRH1, EMC6, ZEB2, FANCL, SREBF1, BRMS1, MTR, MTHFD1, PDS5A,
SLC35G6, PDCL3, PEX1, ARPC2, CS, FOSL2, FCHO2, ACSL3, RBM15, LTB4R2, HERC2, COX6A1, SLC3A2, KDSR, FANCF, EMC2, DPH1, BRPF1, SAMD4A, PABIR1, CTC1, RMND5A, CHKA, VPS4A, CMAS,
NAA40, TRMT61A, PSMF1, RAB3GAP1, VPS16, HAO2, GNPNAT1, C19orf25, WWTR1, NPIPA5, YTHDF2, FANCM, NEMF, VPS72, ARHGEF7, RNASEH2A, FANCG, BET1, CYB5R4, UMPS, KHSRP, COG7, SLC4A5, SNAP29, TMEM242,
PPP1CC, PTTG1, FMNL1, BRAF, BRD2, SP2, MTMR3, DSCC1, SOCS3, C16orf86, PPP6R3, TRIM49C, LSM14A, TMEM41B, FBXO21, PNISR, SLC20A1, LIPT1, KLF7, NDUFB9, NAGLU, ANKRD11, SETD5, OGDH, SCYL1,
CDK4, CYP4F11, ZFR, CDK12, RAB4A, GCSH, GFPT1, POLE4, RAB18, ILK, MT2A, ARF1, GOLGA6L6, FH, ATP2C1, ACD, GPATCH1, RAB7A, KRTDAP, CHTOP, RAD1, C6orf15, STRA13, COX11, SHLD1,
VPS54, GCLC, DMKN, PARVA, ZEB1, GTF2H2, CPAMD8, JHY, LAMTOR1, NIPBL, ITGB5, ERP44, SLC26A8, TMEM127, ATG9A, ITGAV, RAPGEF1, H2BC3, STN1, NBPF15, PTPN1, FAAP100, SRD5A3, ARID2, CCZ1B,
NDUFA5, CBLN1, NDUFA10, VPS39, GTF3C3, COA6, CTDNEP1, ADSS2, RPUSD4, FDX1, EEF1E1, DHX30, PRAMEF5, MRPS28, VPS37C, PITRM1, WDR48, MAP1LC3B, ADAR, IBA57, EGLN2, GART, MMACHC, CERS2, NAMPT,
SGPP1, LUC7L2, RPIA, MINDY2, ERCC4, KRAS, MTRNR2L1, DPH2, EFR3A, OR4N2, SLC7A1, MRPL23, TPM4, ELOVL1, BORCS8, SYVN1, DOCK5, PGM3, MRPS18C, SPDYE1, FEM1C, GOLT1B, GPHRA, CEP68, UBE2G2,
KLF16, TPK1, RPL13A, ABCD4, PALB2, OXA1L, RNF31, MAEA, MATR3, GPR45, POLG, ZNHIT1, TAF4, MED31, TPM2, UBE2K, SPRING1, FAAP20, IPPK, C1orf74, TVP23C, COX4I1, TIPRL, AP1M1, AP2B1

Set: MDA-MB-231
